Organism: Danio rerio
Source: Gene Ontology annotations
Aspect: molecular function
Evidence codes: IBA biological aspect of ancestor; IEA electronic annotation

Genes annotated directly (1):
- adi1: enables, IEA; IBA

GO term: acireductone dioxygenase [iron(II)-requiring] activity
Catalysis of the reaction: 1,2-dihydroxy-5-(methylthio)pent-1-en-3-one + O2 = 4-methylthio-2-oxobutanoate + formate + H+.
Identifier: GO:0010309
Synonyms: 1,2-dihydroxy-3-keto-5-methylthiopentene dioxygenase activity; acireductone dioxygenase (Fe2+-requiring) activity
Parent terms: is a oxidoreductase activity, acting on single donors with incorporation of molecular oxygen, incorporation of two atoms of oxygen
